Meier-Gorlin syndrome 5
Caenorhabditis elegans, Alliance of Genome Resources disease annotations

A Meier-Gorlin syndrome that has material basis in homozygous or compound heterozygous mutation in the CDC6 gene on chromosome 17q21.

Identifier: DOID:0080516
Synonyms: MGORS5
Parent terms: is a autosomal recessive disease; is a Meier-Gorlin syndrome
Evidence codes: IEA electronic annotation

Associated genes (1):
- cdc-6 (Cell division control protein): implicated via orthology, IEA based on CDC6 (Hsa)
